immune complex clearance by monocytes and macrophages (GO:0002436)
Homo sapiens, miEAA, GO Annotations indirect mature

microRNAs (1):
- hsa-miR-18a-5p
